Organism: Homo sapiens
Source: Enrichr library Azimuth 2023
Set type: marker genes of a cell type
Resource: https://azimuth.hubmapconsortium.org/

Genes (9):
- ABTB2 (ankyrin repeat and BTB domain containing 2)
- SAMD12 (sterile alpha motif domain containing 12)
- SDK1 (sidekick cell adhesion molecule 1)
- SLC14A2 (solute carrier family 14 member 2)
- GRIP1 (glutamate receptor interacting protein 1)
- PCDH7 (protocadherin 7)
- NAALADL2 (N-acetylated alpha-linked acidic dipeptidase like 2)
- LINC01924 (long independently transcribed non-coding RNA 1924)
- ANK3 (ankyrin 3)

Gene set: Kidney-L3-Inner Medullary Collecting Duct
